Organism: Mus musculus
Source: TargetScan Mouse
Method: predicted from conserved seed matches in 3' UTRs; 8mer sites are usually the strongest, then 7mer-m8 and 7mer-A1

Predicted targets whose best site is 7mer-1a (153):
1700030K09Rik, Abr, Acot13, Actr10, Adgrl2, Adnp, AI593442, Akap1, Ank2, Ankrd12, Ap4m1, Arih1, Baz1a, Bcl6, Brd4, Bsn, C1ql1, Camk2b, Cdk8, Cdkn1c, Coq8a, Csrnp3, Cul1, Cul3, Cux1,
Cyfip2, Cyrib, Dcun1d3, Dlgap2, Dmd, Dnm1l, Drc5, Dyrk4, Egfr, Eif4b, Eif4e, Eif6, Elavl1, Emsy, Etv1, Fbxl19, Fbxl3, Fezf2, Fgf7, Flrt2, Foxj3, Fxr1, G3bp1, Gata2, Gdf6,
Gdnf, Gls, Gng5, Golga1, Gorasp1, Gpm6a, Grb10, Gria4, Grin3a, Hecw2, Herc1, Hhip, Hid1, Hmg20a, Hmgcr, Hmgn1, Hvcn1, Il34, Ipo7, Itga10, Jade1, Kcnb2, Kdm2b, Klf4, Kmt2b,
Kmt2e, Las1l, Lingo1, Lzts2, Map1a, Mark4, Mctp1, Mecom, Memo1, Mex3a, Morf4l1, Mospd2, Nampt, Ndrg4, Nedd4l, Nfkbia, Nrk, Nsg2, Nup153, Pank2, Pcgf5, Pdgfra, Pdzd7, Pitpnm3, Ppm1a,
Ppp2r3a, Ppp6r3, Prima1, Prr12, Rad21, Rai1, Rap1gap, Rbck1, Rnf34, Rxra, Sack1b, Scaf8, Scamp5, Scrib, Scyl1, Sdccag8, Septin7, Serpinh1, Set, Setd1b, Sf3b1, Sf3b3, Shc3, Slc30a7, Slc6a5,
Slc6a6, Slf2, Slitrk5, Smarcc1, Snrpb2, Sp1, Spns2, Stx16, Stxbp5l, Susd6, Tacc1, Tbc1d22b, Thap11, Tial1, Tln2, Tmem151b, Tspan3, Ube2f, Usp14, Usp7, Vangl2, Vbp1, Xpo4, Yars2, Zbtb16,
Zbtb20, Zfp638, Znrf3

Predicted targets whose best site is 7mer-m8 (394):
1110032F04Rik, 1500002C15Rik, 4930544L04Rik, Aar2, Acap2, Adam10, Adam23, Adamtsl1, Adgrl3, Aff3, Aff4, Ago1, AI597479, Ankrd28, Ankrd50, Ankrd52, Ano4, Aplp2, Ar, Arfgef1, Arhgap5, Arhgef17, Arid1a, Asb7, Asxl2,
Atad2, Atf7ip, Atg2b, Atp5f1a, Axin1, B3gat2, Bace1, Barhl2, Baz1b, Baz2a, Bcl2l11, Bcor, Bhlhe41, Bicdl1, Bnc2, Bod1l, Bptf, Brd7, Btaf1, Btg1, Cacna2d1, Calb1, Camkk2, Ccar1, Ccdc15,
Ccng2, Ccnt2, Cdc14a, Cdc73, Cdh10, Cdh2, Cdh8, Cdk12, Cdkl1, Cebpg, Celf2, Chdh, Chsy3, Cited2, Clasp1, Clpx, Cmtm4, Cngb3, Cnnm2, Cobll1, Cog3, Creb1, Crebbp, Crem, Crk,
Csnk1a1, Csrp2, Ctnnd1, Ctnnd2, Cul5, Cyfip1, Cyth3, Dab2ip, Dach1, Dbx1, Dcun1d1, Ddx3x, Ddx46, Dgkd, Dip2a, Dkk2, Dmac2l, Dnajc13, Dnajc14, Dnajc21, Dnmt3a, Dock9, Dpy19l3, Dsc3, Efna3,
Eif4enif1, Endod1, Eomes, Esrrg, Etf1, Etl4, Etv3, Exph5, Ext1, Eya4, Fam20a, Fat1, Fbrs, Fbxo32, Fbxo33, Fgf13, Fgf15, Fgf9, Fhod3, Fmnl2, Fnip1, Foxo3, Frmpd4, Fut9, Fzd7,
Gabra1, Gabra2, Gabra6, Gabrg2, Gad1, Gas1, Gbf1, Gclm, Gdf5, Git1, Gjc1, Glg1, Gm11444, Gm28635, Golm2, Gpc4, Grin2a, Grin2b, Grm5, Gskip, Hemgn, Hic2, Hipk1, Hivep3, Hk2,
Hmgcs1, Hmgxb4, Hnrnpa3, Hspa12a, Htr2a, Ifrd1, Il1a, Il1r1, Ing1, Inhba, Invs, Irf2, Irx2, Irx3, Itsn2, Jag2, Jph1, Kazn, Kbtbd2, Kcnip4, Kcnj6, Kdm5b, Kdm6a, Kif13a, Kif1b,
Kif2a, Klf3, Lca5, Lgr5, Lmbr1, Lpp, Lrrc8c, Lrrtm3, Lrwd1, Lsamp, Lsm14a, Ltbp3, Madd, Maml3, Mapk1, Mark1, Mast1, Mbd2, Mbnl3, Mdfic2, Med1, Med17, Med19, Med26, Mef2c,
Meis1, Mfsd6, Mgat3, Mindy2, Mkln1, Mmaa, Mon2, Mpv17l2, Mrps25, Mtcl1, Mtdh, Mxd1, Mycbp2, Nadk, Nav2, Nbea, Ncaph, Nipa2, Nkrf, Nkx6-1, Nlgn1, Nmnat2, Nol4l, Npas3, Nr2c2,
Nrxn3, Nt5c2, Ntrk3, Nudt4, Nxph1, Orc4, Ormdl2, Otub1, Ovol1, Paip1, Pank3, Pard6b, Parp8, Pax9, Pbx3, Pcdh18, Pcdh19, Pcgf2, Pcnx1, Pde4d, Pdgfc, Pdhx, Pdk3, Pdpk1, Pdzrn3,
Pfn2, Phaf1, Phf12, Phf2, Phf20l1, Pias1, Pigv, Pik3r1, Pikfyve, Plcb1, Pou3f1, Ppp1r10, Ppp1r16b, Ppp2r2c, Ppp2r5c, Ppp2r5d, Ppp3cb, Pptc7, Prex1, Prpf38b, Psd2, Psmb4, Ptpn21, Pum2, Purg,
Rab11fip1, Rab2a, Rab5a, Rab8b, Rad52, Ralgps1, Rasal2, Rbis, Reep1, Reps2, Rhot1, Rims3, Robo2, Rpe, Rpp38, Rps6ka5, Runx1t1, Rybp, Sall1, Samd5, Sass6, Sat1, Scamp2, Scn1a, Scn3b,
Sdc2, Sec62, Sec63, Sel1l, Sema5a, Serpinb7, Sh2d3c, Sipa1l3, Slc10a7, Slc22a23, Slc25a26, Slc6a20b, Slc8a1, Slit2, Smc6, Smg1, Snai1, Snf8, Sos2, Sox10, Spire2, Spred2, Spryd3, Srgap1, Srpx,
Srsf11, Srsf3, Srsf3-ps, Ss18, Ssh2, Sv2c, Svep1, Swt1, Syne1, Syne2, Tanc2, Taok3, Tbc1d10b, Tbc1d4, Tbk1, Tbl1xr1, Tcf4, Tcf7l2, Timm23, Tle4, Tm2d3, Tm9sf3, Tmem184a, Tmem35a, Tmtc1,
Tnfsf11, Tnik, Tnrc6a, Tram2, Trhde, Trim2, Trir, Tsc22d2, Tspoap1, Tsr2, Ube2g1, Ube2q1, Ube2q2, Ube2v2, Ube3a, Ubp1, Unc50, Unc5d, Usp32, Vgll4, Vps13c, Wdr33, Wnk1, Wnt5a, Wnt5b,
Xpo7, Yy1, Zbtb11, Zdhhc17, Zfp185, Zfp217, Zfp281, Zfp385b, Zfp46, Zfp516, Zfp706, Zfp800, Zfp804a, Zfx, Zkscan2, Zmiz1, Zmiz2, Zmynd19, Zyg11b

Predicted targets whose best site is 8mer (206):
9530068E07Rik, Abl1, Abtb2, Adcy1, Agfg1, Ahdc1, Ak5, Ank1, Ankrd17, Antxr1, Ap3s1, Apoo, Apoo-ps, Arhgap12, Arhgap44, Arid1b, Arl10, Atad2b, Atg4a, Atp2a2, B4galt4, Basp1, Bbx, Bcl7a, Brd10,
Cadm2, Camk2n1, Camk4, Carm1, Cartpt, Ccdc138, Ccdc68, Cdh11, Clstn1, Cnksr3, Cnot2, Col11a1, Col8a1, Cplx2, Crispld2, Cxxc4, Daam2, Dgki, Dhx36, Dimt1, Dip2c, Dlg2, Dll1, Dtnbp1, Ecm2,
Eif5b, Emilin2, Enah, Epha6, Epha7, Esrp2, Etfrf1, Etnk1, Exosc9, Fam24b, Faxc, Fbrsl1, Fbxl22, Fermt2, Filip1l, Fubp1, Fzd4, Fzd5, Gabpb2, Gabra5, Gabrb1, Glud1, Gnb1, Gosr2, Gpd2,
Gpr63, Grid2, Gsdmd, Gsx1, Gtf2ird1, Helz, Herc4, Hivep2, Hnrnpa0, Hs3st3b1, Hsf5, Itgb1, Itgbl1, Jak2, Kat6a, Kctd15, Kdelr2, Kdm1b, Klhl13, Kpna4, Larp4, Lctl, Leap2, Limch1, Lingo2,
Lix1, Lrp11, Lrp12, Map1b, Map3k1, Map3k2, Marcks, Mbnl2, Mcmbp, Med13l, Megf10, Megf11, Mga, Mllt10, Musk, Myo1h, Myt1l, Nab1, Naf1, Ndst1, Necab1, Nectin3, Neo1, Nlgn3, Nmt1,
Nudt17, Ogn, Osbpl6, Pag1, Papln, Pcbp2, Pgk1, Pgrmc2, Plce1, Plpp1, Pou4f1, Pp2d1, Ppp1cc, Prps1l3, Psmd11, Psmf1, Ptch1, Purb, Rab3c, Rapgef2, Rasl11b, Rgs17, Rmc1, Rmp64, Rnf213,
Rp1l1, Rpusd2, Rreb1, Sbno1, Scaf11, Sertad2, Sgk1, Sh2b3, Shld2, Sin3a, Slc9a1, Sntb1, Snx9, Sp3, Sp4, Srpk2, Stt3b, Suv39h1, Sv2b, Tax1bp1, Tbc1d30, Tex30, Tgfbrap1, Thbd, Thbs1,
Thnsl1, Tmem106b, Tmem170b, Tmem178b, Tmem33, Tnrc6b, Togaram1, Top2b, Tox3, Trps1, Ttc7b, Ubqln1, Unc5c, Upk1b, Uxs1, Vamp2, Vash2, Vps13d, Vps54, Wnk3, Xylt1, Ythdf3, Zc3h15, Zfand5, Zfhx3,
Zfp148, Zfp384, Zfp551, Zfp597, Zfp944, Zic2

microRNA family: miR-493-5p
